Organism: Homo sapiens
Source: SMPDB, Enrichment Map gene sets

Genes (1):
- rplS

Pathway: Clarithromycin Action Pathway
Identifier: SMP0000248
